virion binding
Sus scrofa, Gene Ontology annotations

Binding to a virion, either by binding to components of the capsid or the viral envelope.

Identifier: GO:0046790
Parent terms: is a protein binding
Aspect: molecular function
Evidence codes: IBA biological aspect of ancestor; IDA direct assay; IEA electronic annotation

Genes annotated directly (4):
- PTX3 (pentraxin 3): enables, IEA
- SIGLEC1 (sialic acid binding Ig like lectin 1): enables, IDA PMID:20084110; IBA
- HIPK2 (homeodomain interacting protein kinase 2): enables, IEA
- APCS (amyloid P component, serum): enables, IEA
